Set: Hair defect with photosensitivity and mental retardation
Species: Homo sapiens
Database: Enrichr library Rare Diseases AutoRIF ARCHS4 Predictions
Set type: genes associated with a disease
Resource: https://amp.pharm.mssm.edu/geneshot/

Genes (200):
ARAP1, NINJ1, TGFB1, PPM1M, CCDC88C, SUN2, TMC6, MAN2B1, TNFRSF14, RIN3, LAPTM5, DENND4B, NUP210, LEF1, CHMP7, GPSM3, GRK6, UBASH3A, CTD-2207O23.3, CTSS, STAT5A, APOL3, ADCY7, IL7R, ARHGEF18,
AKNA, PIK3CD, PIK3R5, ADA2, HLA-A, NFKB1, CORO7, GIMAP1-GIMAP5, MYO9B, IL4R, CD53, CD4, TRAF1, DOCK8, ARHGAP4, CCR7, CD68, DOK2, SMAP2, SEPTIN9, TAP1, RNF166, LCP2, SAMHD1, STAT6,
TYK2, NCKAP1L, ARHGAP25, CYBA, LIMD2, KLF13, ADGRE5, COTL1, SEPTIN1, JAK3, MPEG1, ETS1, CARD11, ARHGAP30, TNFAIP8, RASAL3, DOCK2, FYB1, GIMAP5, STK4, FMNL1, CD7, TBC1D10C, CSK, NLRC5,
STK10, OSCAR, BTG1, RASA3, MYO1G, APBB1IP, GBP2, PSD4, ARHGAP45, PSTPIP1, PCED1B, CD3E, DOCK10, LITAF, TCF7, CD5, HLA-E, CCR5, FURIN, CARMIL2, LCP1, PLCB2, JUNB, WDR81, WIPF1,
KLF2, VAV1, MLLT6, DGKA, TAGAP, BTN3A1, PIK3IP1, GNAI2, IL10RA, CTSZ, STAT5B, CYTH4, IRF1, IL16, ZAP70, SIGLEC9, PTPN6, GIMAP1, FGD3, CD48, LRCH4, OGFR, TRAC, EVL, SLC15A3,
PPP6R1, TRBC2, LILRB2, SIPA1, CYTH1, RIPK1, GMIP, LPXN, RASSF5, HLA-B, SBNO2, DENND2D, CD247, CDC42SE1, ADORA2A, ARID5A, BTN3A3, HCK, PBXIP1, ISY1-RAB43, IL2RG, RELB, CYTIP, PARVG, IL6R,
LIME1, HAPLN3, ARHGEF1, ABCA7, ITGAL, TRAF3IP3, PTPRC, P2RY8, LRRC8C, TNIP1, SH3BP1, EHD1, RHOG, TNFRSF1B, DENND1C, RPS6KA1, NFKB2, SPOCK2, ELF4, SASH3, TCIRG1, HCLS1, AC013264.1, RBL2, LSP1,
RUNX3, ARRB2, ARPC1B, RASGRP2, DEF6, WAS, PPP1R18, RAC2, RAPGEF1, ITK, TMC8, IKZF1, PRKCH, SELPLG, CORO1A, BCL3, MGAT1, AOAH, PILRA, TRAV20, EML3, THEMIS2, TRAPPC10, GRN, GRK2
